Organism: Mus musculus
Source: miEAA, GO Annotations indirect mature

microRNAs (4):
mmu-miR-3470a mmu-miR-17-5p mmu-miR-24-3p mmu-miR-692

microRNA set: endoplasmic reticulum-autophagosome adaptor activity (GO:0140506)
